Factor: THRB (thyroid hormone receptor beta)
Species: Homo sapiens
Database: GTRD 20.06
Method: at least one ChIP-seq meta-cluster of the factor in the promoter, -1000 to +100 bp from the transcription start site

Bound genes (3036):
A2M A2M-AS1 AAAS AATBC ABALON ABCA2 ABCA4 ABCB9 ABCC2 ABCC3 ABCC6 ABCC6P1 ABCC6P2 ABCD2 ABCG5 ABCG8 ABHD14B ABHD18 ABHD2 ABHD8 ABR ABT1 AC002128.2 AC004069.1 AC004895.1
AC004908.2 AC005330.1 AC005537.1 AC005614.1 AC005828.4 AC006483.2 AC007114.2 AC007950.2 AC008440.3 AC008667.4 AC008750.5 AC009269.5 AC009309.1 AC010333.3 AC010654.1 AC011462.2 AC011498.1 AC012485.2 AC013356.4 AC013436.1 AC013565.3 AC015802.4 AC015802.5 AC015936.2 AC016405.2
AC016738.1 AC020910.5 AC020922.4 AC021016.3 AC021594.2 AC022146.2 AC023137.1 AC023300.1 AC023906.3 AC024267.6 AC024651.2 AC025048.1 AC026202.2 AC026803.1 AC027801.1 AC051619.8 AC068675.1 AC073283.2 AC074032.1 AC074044.1 AC074050.2 AC074286.1 AC078850.2 AC079305.1 AC079336.1
AC080013.5 AC083900.1 AC084018.1 AC084018.2 AC084809.1 AC087239.1 AC091167.5 AC091180.5 AC091564.2 AC091979.2 AC092944.1 AC093732.1 AC096920.1 AC098614.1 AC098850.2 AC104534.1 AC104794.3 AC105429.1 AC107884.2 AC108134.2 AC108134.3 AC110285.5 AC110769.2 AC114401.1 AC116025.2
AC133550.3 AC133919.2 AC134312.6 AC134349.1 AC136475.4 AC136618.1 AC139149.1 AC139530.1 AC140118.1 AC145207.7 AC145285.2 AC242426.2 AC242426.3 AC245014.3 ACAA1 ACACA ACACB ACADM ACBD4 ACE2 ACE2-DT ACKR2 ACOT7 ACOX2 ACP2
ACSL3 ACSL4 ACSL6 ACSM2A ACSM2B ACSM3 ACSS2 ACTB ACTL6A ACTR1A ACTR3 ACTR3C ACY1 ACYP1 ACYP2 ADAM11 ADAM17 ADAMTSL2 ADAT2 ADCY10 ADCY7 ADCY9 ADD1 ADGRA3 ADGRB3
ADGRG3 ADGRG6 ADK ADNP ADRM1 ADSS1 AEBP2 AFF1 AFF4 AFG1L AFG3L2 AGAP1-IT1 AGAP3 AGK AGK-DT AGMAT AGO2 AGPAT3 AGPS AGT AGXT AHSA2P AHSG AIDA AIFM2
AIMP1 AJ003147.2 AJ009632.2 AJM1 AJUBA AK6 AK7 AKAP1 AKAP1-DT AKAP11 AKAP19 AKAP2 AKR1A1 AKR1C4 AKT1S1 AKT2 AKTIP AL008718.2 AL009181.1 AL023806.1 AL031848.1 AL050320.1 AL121761.1 AL132711.1 AL136985.2
AL137802.2 AL139120.1 AL139124.1 AL139230.1 AL139412.1 AL157400.3 AL158151.3 AL158152.2 AL161668.4 AL161747.2 AL161937.1 AL353708.3 AL353801.3 AL355803.1 AL356309.1 AL356309.2 AL356310.1 AL356488.2 AL356753.1 AL358613.2 AL359182.1 AL359710.1 AL359878.1 AL360268.1 AL360268.2
AL365436.2 AL390294.1 AL445490.1 AL450468.2 AL513165.1 AL589990.1 AL592402.1 AL592494.2 AL627171.1 AL662844.4 AL807740.1 AL807757.2 AL844908.2 ALAS1 ALDH1A2 ALDH3A2 ALDH3B1 ALDH5A1 ALDH9A1 ALDOC ALG8 ALKBH1 ALKBH7 ALLC ALOX15
ALPK2 AMBP AMBRA1 AMN AMOTL2 AMPD2 AMT ANGEL2 ANGPTL8 ANKDD1B ANKRA2 ANKRD11 ANKRD13D ANKRD20A5P ANKRD31 ANKRD40 ANKRD55-AS1 ANKRD6 ANKRD9 ANKS3 ANTXR1 ANXA7 ANXA9 AOC4P AP000769.2
AP000894.4 AP001160.3 AP001269.4 AP001781.1 AP002761.4 AP003064.2 AP003128.1 AP1AR AP1B1 AP1M2 AP2S1 AP4B1 AP4E1 APMAP APOA1 APOA2 APOA5 APOB APOBEC3F APOBEC3G APOC1 APOC2 APOH APOM APPL1
AQP7 ARB2A AREL1 ARF3 ARF6 ARFGAP1 ARFRP1 ARHGAP11B-DT ARHGAP23 ARHGAP24 ARHGAP26 ARHGAP33 ARHGEF1 ARHGEF16 ARHGEF2 ARHGEF2-AS1 ARID1A ARID2 ARIH2 ARL1 ARL2BP ARL4D ARL6IP4 ARMC1 ARMH1
ARPC3 ARRB1 ARRDC4 ARSB ARSD ARSF ARSG ART5 ARTN ASAH1 ASB1 ASB7 ASCC2 ASGR1 ASH2L ASPHD1 ASPSCR1 ASXL1 ASXL2 ATAD1 ATAD2 ATG4A ATG5 ATOSA ATOSB
ATP13A4 ATP1B1 ATP5MC1 ATP5MC3 ATP5PD ATP5PF ATP6V0CP3 ATP6V0D1 ATP6V0E2 ATP6V1A ATP6V1FP1 ATP8B3 ATPSCKMT ATR ATXN1L ATXN2 AURKA AURKAIP1 AUTS2 AVL9 AZGP1 AZI2 B3GALT6 B3GNT2 B3GNT8
B4GALT4 BAG6 BAIAP2 BANF1 BARHL1 BATF2 BBC3 BBS12 BCAM BCAN-AS2 BCAR1 BCAS3 BCCIP BCDIN3D-AS1 BCKDK BCL2L13 BCL3 BCL6 BCOR BCS1L BDH1 BDH2 BHLHA15 BHLHE40 BICDL1
BLOC1S1 BMERB1 BMF BMPR1A BOLA3 BOLA3-DT BPHL BRD2 BRI3 BRICD5 BROX BRPF3 BRWD1 BSDC1 BTBD10 BTBD18 BUD13 BUD13-DT BX284668.6 BX323046.1 BX539320.1 BZW1 C11orf24 C12orf57 C15orf61
C19orf73 C1GALT1 C1QTNF1 C1R C1RL C1S C2orf42 C2orf72 C2orf92 C3 C3orf38 C4BPB C4orf36 C5AR1 C6orf136 C6orf47 C6orf62 C9 CA2 CA5A CAB39L CABLES2 CACNA1D CALM3 CALR
CALR3 CAPG CAPN10 CARD10 CARD19 CARHSP1 CARNMT1 CASC11 CASC3 CASP10 CASTOR1 CASTOR3P CBFA2T2 CBLL1 CBY3 CCAR1 CCDC125 CCDC13-AS1 CCDC144CP CCDC149 CCDC150 CCDC174 CCDC186 CCDC6 CCDC69
CCDC71 CCDC74A CCDC74B CCDC88A CCDC92B CCDC9B CCL15 CCL16 CCL20 CCN2 CCNG1 CCNI CCNJ CCNL1 CCNQ CCR10 CCSER2 CCT5 CCZ1B CD14 CD276 CDC14B CDC27 CDC42EP2 CDC42EP4
CDCA7 CDH23 CDHR4 CDIP1 CDK12 CDK13 CDK5RAP1 CDK5RAP2 CDKN2A CDKN2AIP CDS2 CEACAM1 CEACAM16-AS1 CEBPB CECR3 CEL CELF1 CELSR1 CEMIP2 CENPA CENPB CENPH CEP164 CEP170B CEP41
CEP78 CEP89 CEPT1 CETN2 CFAP20 CFAP36 CFB CFDP1 CFL1P1 CFL2 CFLAR CGGBP1 CGRRF1 CHCHD1 CHCHD2 CHCT1 CHD1 CHD1L CHD2 CHD3 CHD9NB CHEK2 CHI3L2 CHID1 CHN1
CHN2 CHST8 CHSY3 CIITA CIRBP CIROP CIROZ CKAP5 CKS1B CKS2 CLDN14 CLDN7 CLDND1 CLDND1-AS1 CLDND2 CLIC1 CLK3 CLNS1A CLPP CLPTM1L CLPX CLUL1 CMC2 CMTM3 CMTM8
CMTR1 CNBD2 CNIH1 CNNM2 CNOT12 CNOT6L CNPY4 CNST CNTNAP1 COASY COBLL1 COG1 COG2 COL16A1 COL1A1 COL7A1 COL9A2 COMT COPA COPS3 COPS4 COPS7A COPS7B COPS8 COPS8-DT
COPZ2 COQ10A COQ5 COQ8A COQ8B CORO1C CORO7 CORO7-PAM16 COX14 COX16 COX18 COX4I1 COX8A CPEB2 CPEB2-DT CPLX2 CPT1A CREB3 CRIP1 CRISPLD2 CRKL CROCCP2 CRYBB2P1 CRYGC CSAD
CSNK1D CSRP1 CSRP1-AS1 CST5 CSTF1 CT70 CTCF CTDP1 CTDSP1 CTNNA1 CTNNB1 CTNNBIP1 CTNS CTRB1 CTSA CTSB CTXN2 CUEDC1 CUL3 CUX1 CXXC5 CXXC5-AS1 CYB561 CYB561D2 CYB5R4
CYC1 CYCS CYGB CYP19A1 CYP1A1 CYP27A1 CYP2E1 CYP2S1 CYP3A43 CYP4F12 CYP4V2 CYP51A1 CYP51A1-AS1 CYRIB CYTH1 CYTH4 CZIB CZIB-DT DAB2 DAGLB DAPK2 DARS1-AS1 DBIL5P DBP DCAF11
DCAF7 DCK DCLRE1B DCPH1 DDB1 DDC DDHD1 DDHD1-DT DDIT3 DDIT4 DDT DDX1 DDX11L5 DDX39B DDX39B-AS1 DDX59 DEAF1 DECR2 DEF6 DENND10 DENND2C DENND2D DENND4B DEPP1 DGAT2
DGKZ DHCR24 DHRS11 DHRS12 DHX33 DIAPH1 DISC1 DLC1 DLG5 DMAP1 DMGDH DMXL2 DNAAF8 DNAH1 DNAI1 DNAJA2 DNAJA2-DT DNAJB1 DNAJB11 DNAJB2 DNAJB5 DNAJB9 DNAJC11 DNAJC17 DNLZ
DNM2 DNMT3A DNTTIP2 DOC2A DOCK6 DOK1 DONSON DOT1L DPH1 DPP7 DPY19L1 DQX1 DRAM2 DRC10 DSC2 DST DTL DTX3 DUS1L DUSP16 DUSP6 DUSP9 DYNLL1 DYNLT1 DYNLT3
E2F3 E2F6 EAPP EBF4 ECH1 ECI1 ECSIT EDC4 EDEM1 EDEM3 EEA1 EEF1A1P23 EEF1AKMT2 EEF1D EEF2 EEFSEC EEPD1 EFCAB13 EFL1 EFNA1 EFNB1 EFR3A EGLN2 EHD2 EHMT2
EIF1 EIF1AD EIF2B3 EIF2D EIF3A EIF3B EIF4E2 EIF4EBP3 EIF4G1 EIF4G3 EIF5A EIF6 ELANE ELAVL1 ELF2 ELOC ELOVL1 ELOVL3 ELP6 EMC1 EMC7 EMC9 EME2 EML2 EML3
ENDOG ENG ENO1 ENO3 ENOSF1 ENPP3 ENSG00000111671 ENSG00000139323 ENSG00000141979 ENSG00000151327 ENSG00000181222 ENSG00000182621 ENSG00000186301 ENSG00000186854 ENSG00000196605 ENSG00000196826 ENSG00000197099 ENSG00000197536 ENSG00000197912 ENSG00000198106 ENSG00000198454 ENSG00000198948 ENSG00000203706 ENSG00000203761 ENSG00000203804
ENSG00000204055 ENSG00000206828 ENSG00000212127 ENSG00000213297 ENSG00000214646 ENSG00000214796 ENSG00000214900 ENSG00000215110 ENSG00000215154 ENSG00000215483 ENSG00000215838 ENSG00000215878 ENSG00000216560 ENSG00000218617 ENSG00000220139 ENSG00000223478 ENSG00000223508 ENSG00000223768 ENSG00000224032 ENSG00000224321 ENSG00000224467 ENSG00000224713 ENSG00000224786 ENSG00000224916 ENSG00000225292
ENSG00000225506 ENSG00000225650 ENSG00000225746 ENSG00000225880 ENSG00000225990 ENSG00000226242 ENSG00000226243 ENSG00000226900 ENSG00000226944 ENSG00000227036 ENSG00000227634 ENSG00000228572 ENSG00000228620 ENSG00000228624 ENSG00000228700 ENSG00000228782 ENSG00000228791 ENSG00000228903 ENSG00000229143 ENSG00000229906 ENSG00000230201 ENSG00000230300 ENSG00000230438 ENSG00000230501 ENSG00000230647
ENSG00000230695 ENSG00000230832 ENSG00000230952 ENSG00000231113 ENSG00000231170 ENSG00000231471 ENSG00000231770 ENSG00000231856 ENSG00000232098 ENSG00000232273 ENSG00000233038 ENSG00000233396 ENSG00000233483 ENSG00000233766 ENSG00000233780 ENSG00000234535 ENSG00000234571 ENSG00000234928 ENSG00000235084 ENSG00000235214 ENSG00000236008 ENSG00000236017 ENSG00000236318 ENSG00000236643 ENSG00000236751
ENSG00000236807 ENSG00000237169 ENSG00000237301 ENSG00000237637 ENSG00000237854 ENSG00000238045 ENSG00000238132 ENSG00000238221 ENSG00000238290 ENSG00000239445 ENSG00000239969 ENSG00000240180 ENSG00000242073 ENSG00000242136 ENSG00000244167 ENSG00000245552 ENSG00000246334 ENSG00000247317 ENSG00000247324 ENSG00000247844 ENSG00000248461 ENSG00000249540 ENSG00000249572 ENSG00000249661 ENSG00000249673
ENSG00000250061 ENSG00000250222 ENSG00000250299 ENSG00000250622 ENSG00000251184 ENSG00000251209 ENSG00000252200 ENSG00000253196 ENSG00000253257 ENSG00000253320 ENSG00000253549 ENSG00000253666 ENSG00000253819 ENSG00000253852 ENSG00000254635 ENSG00000254762 ENSG00000254860 ENSG00000255400 ENSG00000255568 ENSG00000255585 ENSG00000255992 ENSG00000256028 ENSG00000256100 ENSG00000256372 ENSG00000256925
ENSG00000257052 ENSG00000257512 ENSG00000258082 ENSG00000258186 ENSG00000258311 ENSG00000258325 ENSG00000258539 ENSG00000258620 ENSG00000258653 ENSG00000258658 ENSG00000258887 ENSG00000258973 ENSG00000259228 ENSG00000259235 ENSG00000259409 ENSG00000259522 ENSG00000259579 ENSG00000259687 ENSG00000259699 ENSG00000259738 ENSG00000259943 ENSG00000260018 ENSG00000260249 ENSG00000260274 ENSG00000260395
ENSG00000260420 ENSG00000260430 ENSG00000260526 ENSG00000260851 ENSG00000260927 ENSG00000261054 ENSG00000261067 ENSG00000261348 ENSG00000261458 ENSG00000261574 ENSG00000262099 ENSG00000262660 ENSG00000262772 ENSG00000262801 ENSG00000263293 ENSG00000263748 ENSG00000263934 ENSG00000264630 ENSG00000265028 ENSG00000265758 ENSG00000266575 ENSG00000267001 ENSG00000267140 ENSG00000267278 ENSG00000267314
ENSG00000267340 ENSG00000267396 ENSG00000267446 ENSG00000267740 ENSG00000267750 ENSG00000268061 ENSG00000268186 ENSG00000268750 ENSG00000269403 ENSG00000270322 ENSG00000270419 ENSG00000271040 ENSG00000271099 ENSG00000271119 ENSG00000271430 ENSG00000271443 ENSG00000271888 ENSG00000272104 ENSG00000272162 ENSG00000272273 ENSG00000272662 ENSG00000272822 ENSG00000272853 ENSG00000273015 ENSG00000273047
ENSG00000273154 ENSG00000273171 ENSG00000273189 ENSG00000273341 ENSG00000273674 ENSG00000273701 ENSG00000273724 ENSG00000273784 ENSG00000274605 ENSG00000275395 ENSG00000275437 ENSG00000275634 ENSG00000275674 ENSG00000275688 ENSG00000276470 ENSG00000277072 ENSG00000277142 ENSG00000277715 ENSG00000278013 ENSG00000278050 ENSG00000278144 ENSG00000278400 ENSG00000278951 ENSG00000279021 ENSG00000279283
ENSG00000279650 ENSG00000279799 ENSG00000280057 ENSG00000280151 ENSG00000280303 ENSG00000280603 ENSG00000281162 ENSG00000283010 ENSG00000283563 ENSG00000283586 ENTPD1-AS1 ENTPD6 ENTPD8 EOLA1 EOLA1-DT EP400P1 EPB41L4B EPC1 EPG5 EPHA2 EPM2A-DT EPO EPOR EPS8L2 ERBB3
ERCC5 ERGIC1 ERICH1 ERRFI1 ESF1 ESPN ESPNL ESRP2 ESRRA ETFA ETHE1 ETNPPL ETV4 ETV6 EVA1A-AS EVI5 EVL EXOC2 EXOC3L4 EXOC4 EXOC6 EXOSC3 EXOSC6 EXT2 EXTL3
F13B F2 FA2H FAAH FAAP24 FABP1 FAH FAM107B FAM135B FAM13A FAM161B FAM168B FAM169A FAM21EP FAM43B FAM86B3P FANCA FASTKD1 FASTKD4 FAUP4 FAXDC2 FBLIM1 FBLN2 FBN3 FBXL12
FBXL18 FBXL19 FBXL6 FBXL9P FBXO15 FBXO30 FBXO31 FBXO7 FBXW7 FCF1 FCGR2A FCGRT FCHO1 FDXR FGA FGD4 FGFR3P6 FGFR4 FHAD1 FHIP2B FHL3 FITM2 FKBP2 FKBP5 FLAD1
FLJ38576 FLNA FLOT1 FLT3LG FLYWCH2 FN1 FNDC3A FOXA2 FOXJ3 FOXN2 FOXN3 FOXP4-AS1 FOXQ1 FPR1 FRMD1 FRY FSAF1 FSD1 FST FTL FUT5 FUT6 FXR2 FXYD6 FYN
FYTTD1 FZD5 G6PC1 GAA GABPA GABRE GAMT GAS2L1 GASK1B GASK1B-AS1 GATAD1 GATAD2B GATD3 GCFC2 GCH1 GCLC GCNT2 GCNT3 GCSH GDF15 GEMIN4 GEN1 GFI1 GFI1B GFM2
GFUS GGA1 GGT7 GHRL GK GLB1L GLIS2 GLIS2-AS1 GLMP GLRA1 GLS2 GLT8D1 GLTPD2 GLUD1 GM2A GMNN GMPS GNA13 GNAI2 GNE GNG7 GNL1 GNPAT GNPDA2 GNS
GOLGA1 GOLIM4 GPAM GPATCH8 GPCPD1 GPER1 GPN3 GPR108 GPR158 GPR160 GPR3 GPR35 GPRC5C GPRC5D-AS1 GPSM3 GPT GPX2 GRAMD1A GRB7 GREB1 GRHPR GRM1 GRM2 GSAP GSDMD
GSE1 GSK3A GSK3B GSK3B-DT GSN GSR GSTO1 GTF2H2C GTF2H4 GTF3C1 GTF3C2 GTF3C2-AS2 GTF3C3 GTPBP3 GTPBP4 GTPBP8 GUSB GUSBP2 GZF1 H1-4 H2BC3 H2BC5 HAAO HACD3 HACE1
HADHA HADHB HAMP HBS1L HBZP1 HCG25 HCG27 HCP5 HDAC11 HDAC2 HDAC4 HDAC5 HDGFL2 HDHD3 HDLBP HEBP2 HECTD1 HECTD4 HEG1 HES1 HEY2 HGD HGFAC HHATL HIBADH
HIBCH HIGD2A HINT2 HIP1 HIPK1 HIRA HIVEP3 HLA-DMA HLTF-AS1 HMBS HMCN2 HMGA1 HMGN1 HMOX1 HNMT HNRNPAB HNRNPL HNRNPU HNRNPUL1 HOOK2 HOXA6 HP HP1BP3 HPCAL1 HPD
HPF1 HPN HR HRCT1 HRG HROB HS1BP3-IT1 HS3ST2 HSCB HSD17B1-AS1 HSD17B14 HSD17B2 HSD17B6 HSD17B7P2 HSD17B8 HSF4 HSH2D HSPA1B HSPA8 HSPA9 HTR1A HTR5A HTT HTT-AS HUS1
HYAL2 IBTK ICAM1 IDE IER2 IER3 IFITM2 IFITM3 IFRD1 IFT46 IGLV6-57 IKBKG IKZF2 IKZF4 IL13RA1 IL18R1 IL1R1 IL32 IL6 IL6R IL6ST ILK ILRUN ILRUN-AS1 IMMT
IMPA1 ING2 ING2-DT INHA INHBE INO80 INO80C INPP5D INPP5K INTS14 INTS5 IPO13 IPO4 IPO5 IPO8 IQCE IQCH-AS1 IQGAP2 IRF2BP2 IRF2BPL IRF9 IRS1 ISL2 ISLR2 ISM2
ISOC2 IST1 ITFG1 ITFG2 ITGA7 ITGB2 ITGB5 ITIH2 ITIH3 ITPR2 JADE1 JARID2 JMY JUP KANSL3 KAT5 KAT6A KAT6B KATNA1 KATNBL1 KAZALD1 KAZALD1-DT KBTBD4 KBTBD7 KCNB1
KCNG3 KCNK12 KCTD11 KCTD14 KCTD2 KCTD20 KCTD21 KCTD21-AS1 KCTD6 KDM1A KDM1B KDM6B KDM7A KDM7A-DT KHDC4 KHK KIAA0319L KIAA0753 KIAA1217 KIAA1586 KIF11 KIF21A KIF2A KIF9 KIFC3
KLF10 KLF11 KLF16 KLF6 KLHDC3 KLHL18 KLHL5 KLK13 KLRG1 KMT5A KMT5C KNG1 KPTN KRAS KRT8 KRTAP3-1 KRTCAP2 LAMC3 LAMTOR1 LAMTOR5 LAMTOR5-AS1 LARGE2 LAYN LBX2-AS1 LCAT
LCK LCN15 LDLR LDLRAD4 LDLRAP1 LEO1 LETM2 LFNG LGR5 LGR6 LHFPL4 LHFPL5 LHX9 LIG1 LIME1 LIMS2 LIN52 LIN54 LINC00222 LINC00240 LINC00466 LINC00485 LINC00574 LINC00612 LINC00668
LINC00853 LINC00857 LINC00869 LINC00957 LINC01012 LINC01038 LINC01089 LINC01101 LINC01124 LINC01126 LINC01128 LINC01140 LINC01270 LINC01273 LINC01339 LINC01348 LINC01484 LINC01586 LINC01607 LINC01767 LINC01770 LINC01843 LINC01962 LINC02068 LINC02139
LINC02259 LINC02280 LINC02289 LINC02453 LINC02593 LINC02709 LINC02777 LINC02851 LINC02889 LINC02950 LINC03009 LINC03143 LINC03146 LINS1 LMBR1 LNC-RHL1 LNCATV LOC100128362 LOC100288637 LOC101927259 LOC101928525 LOC101929609 LOC101929657 LOC102723834 LOC102724023
LOC105369167 LOC105370777 LOC105371773 LOC105374308 LOC105375070 LOC105376944 LOC105377329 LOC107984851 LOC122526780 LOC124900322 LOC124900372 LOC124900476 LOC124901405 LOC124902629 LOC124903629 LOC124904048 LOC124904072 LOC124904154 LOC124904242 LOC124905134 LOC124906712 LOC124908064 LOC284788 LOC730668 LONRF3
LOXL1-AS1 LPCAT3 LPGAT1-AS1 LRGUK LRIG2 LRP4 LRRC15 LRRC23 LRRC28 LRRC41 LRRC59 LRRC61 LRRC8E LSM5 LTBP3 LTO1 LUC7L LY6S-AS1 LYNX1 LYPLAL1 LYPLAL1-DT LYST LYZ LZTS2 M6PR
MAD1L1 MAFA MAFB MAFK MAG MAGI2-AS3 MAGOH MAGOH-DT MAK MALAT1 MALSU1 MAML1 MAN2A2 MAN2C1 MAP1LC3B MAP1S MAP2K2 MAP2K7 MAP3K8 MAP3K9 MAPK11 MAPK13 MAPK6 MAPK6-DT MAPK8
MAPK8IP2 MAPKAPK5 MAPKAPK5-AS1 MARCHF4 MARF1 MARK2 MASP1 MATN1 MBD6 MBL2 MBNL1 MBOAT4 MBOAT7 MBTPS1 MBTPS2 MC1R MCAM MCAT MCCD1P1 MCF2L MCM2 MCPH1 MDM2 MEA1 MED15
MED15P9 MED23 MED24 MED26 MEGF8 MEMO1 MEST METAP1D METTL23 METTL9 MFF MFF-DT MFN2 MFSD1 MFSD11 MFSD8 MGST2 MIA2 MICA MICU1 MICU3 MIDN MIMT1 MINDY2 MINDY2-DT
MIR100HG MIR1470 MIR149 MIR152 MIR17HG MIR194-2HG MIR22HG MIR300 MIR3142HG MIR3622B MIR3923 MIR3976HG MIR4309 MIR4437 MIR4453HG MIR4754 MIR548H2 MIR5707 MIR6081 MIR6165 MIR638 MIR641 MIR6771 MIR6821 MIR7-3
MIR7-3HG MIR7973-1 MIR9-3HG MIR95 MIS18BP1 MITD1 MIX23 MIXL1 MKLN1 MKNK1 MKRN1 MLF2 MLKL MLLT3 MLST8 MMD MMP15 MNT MOGAT1 MOGAT3 MOGS MORC2 MORN5 MPC1 MPHOSPH9
MPND MPPE1 MPRIP MRAS MRM2 MRPL12 MRPL17 MRPL28 MRPL30 MRPL34 MRPL38 MRPL39 MRPL4 MRPL40 MRPL44 MRPL46 MRPL57 MRPS12 MRPS18A MRPS2 MRPS23 MRPS31 MRPS34 MSH2-OT1 MSH5
MSH5-SAPCD1 MSH6 MSI2 MSMP MSRB1 MST1 MT1F MTARC1 MTERF4 MTF2 MTFR2 MTG1 MTG2 MTHFD1L MTHFD2 MTOR MVP MX2 MXD1 MXRA7 MYADM MYDGF MYEOV MYLK3 MYO15B
MYO18A MYO7A MYORG NAA20 NAA50 NAALAD2 NAALADL1 NAE1 NAGA NAGPA-AS1 NANOS3 NANP NANS NAPA NAT10 NAT8 NBEAL1 NBPF12 NBR1 NCAPH NCBP3 NCLN NCMAP NCOA4 NDE1
NDEL1 NDRG2 NDRG4 NDUFA11 NDUFA8 NDUFAF5 NDUFAF6 NDUFB9 NDUFS3 NDUFS4 NDUFS7 NEAT1 NEDD1 NEDD4L NEK2 NEK5 NEK6 NEK8 NELFB NELFCD NEU4 NEURL2 NEURL3 NF2 NFATC3
NFE2L2 NFKBIA NFKBIZ NFRKB NGEF NGLY1 NGRN NHLRC1 NHLRC4 NIBAN2 NINJ2 NKAIN1 NKAIN4 NKAPP1 NKD1 NKPD1 NLE1 NLRC4 NOC3L NODAL NOL12 NOL9 NOLC1 NOMO3 NOP16
NOP53 NOSIP NOTO NPC1 NPDC1 NPHS1 NPPA-AS1 NPPB NPRL2 NQO2 NQO2-AS1 NR0B2 NR1D1 NR1D2 NR1I3 NR2F1 NR2F6 NR6A1 NRAS NREP NRL NRSN2 NSA2 NSDHL NSMCE1-DT
NSMF NT5E NTAN1 NUB1 NUDC NUDT1 NUDT22 NUDT3 NUDT7 NUFIP2 NUTF2 NXN NXPH3 OBSL1 OCEL1 OGDHL OGFOD2 OLFM1 OLMALINC OPA1 OR7E129P ORAI1 ORM1 ORM2 ORMDL3
OSBP2 OSBPL6 OSBPL9 OSGIN1 OSGIN2 OTUD4 OTUD6B OTUD6B-AS1 OTUD7B OXA1L OXA1L-DT OXSM P2RX6 P3H2 P3H2-AS1 P4HA2 P4HB PACS2 PACSIN2 PAFAH1B3 PAFAH2 PALM PALM3 PAM16 PANO1
PAOX PAPLN PAQR4 PAQR7 PARG PARL PARP14 PARP3 PART1 PATJ PATL1-DT PCBD2 PCBP1 PCBP1-AS1 PCBP2 PCCA PCGF1 PCGF3-AS1 PCK1 PCK2 PCLAF PCNA PCNX4 PCNX4-DT PCSK1
PCSK1N PCTP PDCD5 PDE4C PDE5A PDE6D PDE8A PDGFC PDGFRB PDHX PDK4 PDLIM1 PDP2 PDPR PDS5A PDSS1 PDSS2 PDXK PDZD7 PDZK1 PDZK1IP1 PEBP1 PECR PEG3 PELATON
PELI1 PER3 PEX14 PEX3 PFKFB1 PFKFB4 PFN1 PGAP2 PGBD4 PGBD5 PGC PGD PGLS-DT PHAF1 PHF1 PHF12 PHKA2 PHKB PHLDB2 PI4K2A PI4K2B PICALM PICK1 PIDD1 PIERCE1
PIGO PIGO-AS1 PIGQ PIGT PIK3IP1 PIK3R1 PIM1 PIM3 PIP5K1B PIPOX PITHD1 PKD1L1 PKD2 PKM PKP2 PKP4 PLA2G6 PLAT PLCD3 PLCXD1 PLEC PLEKHG6 PLEKHM1 PLG PLGRKT
PLIN2 PLOD2 PLOD3 PLXDC1 PLXNB1 PLXND1 PMPCB PMS2CL PNISR PNPLA4 PNPLA7 PNPLA8 POC1A POC1B-GALNT4 POGK POLA1 POLDIP3 POLN POLR1G POLR3C POM121 POM121C POMT2 POP1 POR
POTEF POU2AF1 PPARA PPARD PPARGC1A PPFIA3 PPIB PPM1A PPM1N PPP1CC PPP1R13L PPP1R26 PPP1R37 PPP1R3C PPP1R8 PPP2CB PPP2R1B PPP5C PPP6R1 PPP6R3 PRAP1 PRDM10 PRDM15 PRDX1 PREB
PRH1 PRH1-PRR4 PRICKLE3 PRIM1 PRKAB2 PRKACA PRKCZ PRKRIP1 PRKY PRMT1 PRO1804 PROSER2 PROSER3 PROX2 PROZ PRPF18 PRPF19 PRR3 PRR4 PRR5 PRR7 PRRC1 PRRG2 PRSS23 PRSS27
PRXL2A PSD2-AS1 PSMA2 PSMB1 PSMC3IP PSMC4 PSMD1 PSMD11 PSME1 PTAFR PTBP1 PTDSS2 PTEN PTGDS PTGES3L PTGES3L-AARSD1 PTGR2 PTK2 PTMS PTP4A2 PTP4A3 PTPMT1 PTPRK PTPRS PUM1
PUM3 PURA PUS1 PWP1 PWWP2B PWWP3A PXT1 PYGM QKI QRICH2 QTRT1 R3HCC1L R3HDM1 RAB11FIP3 RAB17 RAB17-DT RAB1B RAB26 RAB31 RAB5IF RAB8A RAC3 RAD17 RAD51 RAD52
RAD9A RAD9B RAE1 RALBP1 RALGAPA2 RAMP1 RANBP1 RANBP3 RANBP3-DT RAP1GAP RAP1GDS1 RAP2C RARA RASSF4 RASSF6 RB1CC1 RBAK RBAK-RBAKDN RBBP5 RBBP6 RBFOX2 RBM15 RBM15B RBM17 RBM19
RBM27 RBM27-POU4F3 RBM28 RBM5 RBMX2 RBPJ RCAN1 RCAN3 RCC2 RCL1 RCOR3 REPS1 REV1 REX1BD REXO4 RFFL RFX1 RFX4 RGS3 RHBDF2 RHBG RHEX RHOA RHOB RHOBTB3
RHOF RIDA RIMOC1 RIN1 RIOK2 RIPK3 RIPOR1 RMDN1 RMI2 RMND1 RMND5A RN7SKP130 RN7SL30P RN7SL346P RN7SL492P RN7SL494P RN7SL688P RN7SL736P RNA5SP146 RNA5SP429 RNA5SP60 RNASET2 RND2 RNF10 RNF103
RNF103-CHMP3 RNF111 RNF113A RNF115 RNF121 RNF123 RNF126 RNF130 RNF144B RNF166 RNF207 RNF208 RNF216P1 RNF4 RNF43 RNF6 RNFT1 RNFT1-DT RNU1-1 RNU1-38P RNU12 RNU4-1 RNU4-2 RNU5E-1 RNU6-237P
RNU6-313P RNU6-430P RNU6-745P RNU7-1 RNU7-160P RNU7-183P RNU7-27P RNVU1-14 RNVU1-19 RNVU1-31 RNY4P10 ROCK2 ROGDI RP9P RPH3AL RPL13P5 RPL24 RPL26P28 RPL27A RPL3 RPL30 RPL31 RPL37 RPL5 RPLP2
RPRD1A RPRD1B RPS11 RPS15 RPS17 RPS20P28 RPS2P23 RPS5 RPS6 RPS6KA5 RPS6KB1 RPS6KB2 RPS7 RPS8 RPSAP31 RPSAP65 RPUSD2 RRAS RRBP1 RREB1 RRP7A RRP7BP RRP8 RSAD1 RSRP1
RTKN RTKN2 RTN4 RUBCN RUBCNL RUNDC1 RUNDC3A RUVBL1 RXRB S100A16 S100A2 S1PR4 SAA4 SACK1D SAFB2 SALL2 SAMD4A SARS2 SAT1 SAT1-DT SAT2 SCAND1 SCAP SCAPER SCARNA16
SCARNA2 SCAT1 SCFD1 SCG5 SCGN SCIRT SCLY SCN4A SCN4B SCNN1A SCO2 SCOC SCRN2 SCTR SCUBE1 SCYL1 SDC1 SDCBP2 SDF4 SDHAP1 SDHAP3 SEC13 SEC14L1 SEC1P SEC23A
SEC23A-AS1 SEC31A SEC31B SEC63 SECTM1 SELENOOLP SELENOP SEMA4C SEMA6A SENP7 SEPTIN8 SEPTIN9 SERF2 SERGEF SERPINA1 SERPINA11 SERPINB1 SERPINB6 SERPINB9 SERPINC1 SERPINE1 SERPINF1 SERPINF2 SERTAD2 SETD1B
SETDB2 SEZ6L2 SF3A2 SF3B2 SFXN4 SFXN5 SGK1 SGPL1 SH2B1 SH2D6 SH3BP1 SH3D19 SH3GL1 SH3PXD2A SH3YL1 SHANK2 SHBG SHF SHFL SHH SHISA5 SHLD1 SIAE SIAH1 SIAH2
SIGIRR SIKE1 SIRT1 SIVA1 SIX1 SIX4 SKA3 SKIDA1 SKIL SLC11A2 SLC12A1 SLC12A4 SLC13A3 SLC15A4 SLC16A3 SLC16A5 SLC16A6 SLC17A2 SLC17A9 SLC1A5 SLC22A10 SLC22A11 SLC22A12 SLC22A4 SLC24A1
SLC25A10 SLC25A13 SLC25A15 SLC25A23 SLC25A25 SLC25A29 SLC25A35 SLC25A36 SLC25A37 SLC25A4 SLC25A42 SLC25A45 SLC25A47 SLC25A6 SLC26A10P SLC27A5 SLC29A1 SLC2A4RG SLC2A9-AS1 SLC33A1 SLC34A3 SLC35A2 SLC35C1 SLC35D1 SLC35D2
SLC38A2 SLC38A5 SLC38A6 SLC38A8 SLC39A13 SLC39A3 SLC39A4 SLC39A7 SLC3A2 SLC41A3 SLC41A3-AS1 SLC43A1 SLC43A2 SLC45A4 SLC46A1 SLC49A3 SLC4A3 SLC51B SLC52A2 SLC5A10 SLC71A3P SLC9A1 SLC9A5 SLCO2B1 SLCO4A1
SLCO4A1-AS1 SLIRP SLTM SMAD3 SMAD7 SMARCA5 SMARCAD1 SMARCAD1-DT SMARCAL1 SMARCD2 SMC3 SMC6 SMG1P3 SMG1P5 SMG6 SMG8 SMIM13 SMIM14 SMIM15 SMIM20 SMIM29 SMYD5 SNAI3 SNAP25-AS1 SNHG1
SNHG11 SNHG12 SNHG16 SNHG20 SNHG5 SNORA13 SNORA16A SNORD25 SNORD26 SNORD27 SNORD3J SNORD43 SNORD50B SNORD55 SNRNP27 SNUPN SNX27 SNX29 SOCS1 SOCS2 SOD2 SORBS3 SORD2P SORL1 SORT1
SOX18 SOX5 SP140L SP5 SPA17 SPAG4 SPAG8 SPATA13 SPATA20 SPCS1 SPCS2 SPHK1 SPIN1 SPIRE2 SPMIP10 SPNS1 SPNS2 SPOCK2 SPON2 SPOP SPRED2 SQSTM1 SRARP SRCAP SRCAP-AS1
SRCIN1 SREBF1 SRF SRP14 SRP14-DT SRP72 SRRM3 SRSF2 SRSF4 SRSF9 SRXN1 SS18 SSC4D SSTR5 SSTR5-AS1 ST20 ST20-MTHFS ST3GAL1 ST3GAL6 ST6GALNAC6 ST7L STAB1 STARD10 STARD4 STAT1
STAT3 STAT5B STAT6 STK16 STK33 STK40 STMN3 STRIP2 STX18 STXBP1 SUB1 SULT1A2 SULT2A1 SUN2 SUPT4H1 SUPT5H SUV39H2 SYCE3 SYMPK SYN3 SYPL1 SYS1 SYS1-DBNDD2 SYT7 SYT8
TACC1 TACC3 TACO1 TACR1-AS1 TAF15 TAF4 TAF9 TAFA4 TAFA5 TAGLN2 TANGO6 TAOK1 TARS1 TAS1R1 TASOR2 TATDN1 TATDN3 TBC1D13 TBC1D16 TBC1D17 TBC1D19 TBC1D4 TBC1D5 TBC1D8 TBCCD1
TBCD TBCEL TBCK TBP TBX6 TCEA2 TCF12 TCIM TCIRG1 TCOF1 TCTA TDG TDRD3 TECPR1 TEDC1 TEF TEKT1 TESK1 TET1 TET2 TEX10 TEX14BP TEX2 TEX26-AS2 TF
TFEB TFF1 TFR2 TFRC TGDS TGFA TGFBI THAP5 THOC5 THRB TIA1 TIE1 TIGD1 TIGD2 TIGD5 TIGD6 TIMM13 TIMM21 TIMM23B TIMM29 TIMM50 TIMMDC1 TIMP2 TINAGL1 TJAP1
TJP2 TJP3 TK1 TKFC TLCD1 TLCD2 TLE2 TLE6 TM2D1 TM9SF4 TMA16 TMBIM1 TMBIM6 TMC6 TMCO6 TMED2 TMEM101 TMEM11 TMEM120B TMEM129 TMEM135 TMEM14B TMEM14B-DT TMEM167A TMEM169
TMEM179B TMEM181 TMEM184A TMEM208 TMEM219 TMEM242 TMEM255A TMEM259 TMEM268 TMEM39A TMEM41A TMEM41B TMEM45A TMEM51 TMEM51-AS1 TMEM64 TMEM72-AS1 TMEM82 TMEM86A TMEM86B TMEM8B TMEM98 TMEM9B TMPRSS6 TMPRSS9
TNFAIP2 TNFRSF19 TNKS2-DT TNS1 TOB1 TOB1-AS1 TOB2 TOMM20L TOP2B TOR1AIP1 TOR1AIP2 TOR4A TP53I3 TP53INP2 TPCN1 TPGS1 TPH2 TPM1 TPM4 TPMT TPRA1 TPRN TRA2A TRA2B TRAK1
TRAPPC10 TRAPPC14 TRAPPC6B TRBV14 TRCG1P TREX1 TRIB1 TRIB3 TRIM29 TRIM4 TRIM41 TRIM44 TRIM46 TRIM47 TRIM50 TRIM67 TRIM69 TRIM74 TRIP10 TRIP4 TRIQK TRMT2A TRMT61B TRMU TRNAU1AP
TRNP1 TRPM4 TRPT1 TRPV3 TSC2 TSEN34 TSG101 TSKU TSLIG2 TSLIG3B TSPAN4 TSPAN7 TSPEAR-AS1 TTC21B TTC23L TTC23L-AS1 TTC27 TTC33 TTC38 TTC39B TTC39C TTC7A TTK TTLL4 TUBA3FP
TUBB3 TUBGCP3 TUFT1 TXN TXNDC15 TXNDC17 TXNIP TXNRD1 TXNRD3 TYSND1 U2SURP U2SURP-AS1 U47924.2 U91324.1 UAP1 UBA52 UBB UBC UBE2D3 UBE2G1 UBE2I-AS1 UBE2K UBE3D UBL5 UBP1
UGGT2 UGT2A3 UGT2B10 UGT2B4 UHRF2 UICLM UIMC1 UMPS UNC13A UNC80 UNKL UPF3A UQCC6 UQCRH UROS USE1 USF2 USP3 USP30 USP32 USP35 USP38 USP38-DT USP42 USP43
USP7 UTP15 UTS2B UVRAG UVSSA VAMP3 VARS1 VARS2 VAV2 VDAC1 VEZF1 VGF VGLL4 VIPR1 VMAC VMP1 VPS25 VPS29 VPS36 VPS45 VPS72 VRK2 VRK3 VSIG10 VSIG10L
VSIG2 VSTM2A VWC2L WAC WASHC2A WASHC2C WASHC2FP WDFY2 WDHD1 WDR12 WDR20 WDR31 WDR35 WDR35-DT WDR41 WDR55 WEE1 WFIKKN1 WIPI1 WNK4 WNT2B WSB2 WWC2 WWOX-AS2 WWP2
XBP1 XNDC1N XPO7 XRN1 XRRA1 XXYLT1 YBX2 YES1 YIF1B YIPF2 YTHDF2 YWHAQP7 Y_RNA Z82244.2 Z93241.1 Z93930.2 Z93930.3 Z95114.4 ZBTB12 ZBTB17 ZBTB18 ZBTB20 ZBTB21 ZBTB33 ZBTB34
ZBTB38 ZBTB4 ZC2HC1C ZC3H12A ZC3H12D ZC3H4 ZC3H7A ZCCHC4 ZCCHC7 ZCWPW2 ZDHHC11 ZDHHC12 ZDHHC18 ZDHHC8 ZFAND2A ZFAND5 ZFAND6 ZFP30 ZFP36L1 ZFP64 ZFPM1 ZFYVE1 ZFYVE19 ZFYVE26 ZGPAT
ZIM2 ZKSCAN2 ZKSCAN3 ZKSCAN5 ZMIZ2 ZMPSTE24 ZMYM4 ZNF101 ZNF12 ZNF142 ZNF148 ZNF16 ZNF165 ZNF174 ZNF181 ZNF217 ZNF23 ZNF250 ZNF280D ZNF296 ZNF3 ZNF337 ZNF354A ZNF385A ZNF385B
ZNF394 ZNF414 ZNF45 ZNF451 ZNF473 ZNF484 ZNF490 ZNF491 ZNF500 ZNF503-AS1 ZNF519 ZNF529 ZNF529-AS1 ZNF564 ZNF572 ZNF573 ZNF587B ZNF589 ZNF594 ZNF594-DT ZNF596 ZNF606 ZNF606-AS1 ZNF615 ZNF624
ZNF625 ZNF629 ZNF644 ZNF669 ZNF672 ZNF69 ZNF697 ZNF706 ZNF740 ZNF767P ZNF773 ZNF775 ZNF780A ZNF791 ZNF821 ZNF833P ZNF839 ZNF84 ZNF84-DT ZNF843 ZNF853 ZNG1E ZNHIT1 ZNRF3 ZNRF3-AS1
ZPLD2P ZRANB2 ZRANB2-DT ZSCAN10 ZSCAN29 ZSCAN31 ZSCAN32 ZSWIM1 ZSWIM4 ZSWIM9 ZXDB
